# Unchar-1 iModulon

Organism: Pseudomonas putida KT2440
Source: iModulonDB, dataset precise321
Method: independent component analysis of an RNA expression compendium
Expression variance explained: 0.94%

Member genes:
- PP_2854: conserved exported protein of unknown function
- PP_2855: conserved exported protein of unknown function [Function unknown]
- PP_2856: conserved exported protein of unknown function
- PP_2857: conserved exported protein of unknown function
- PP_2858: conserved exported protein of unknown function
- PP_5586: exported protein of unknown function

Function: Unknown
Category: Uncharacterized
